negative regulation of heart rate
Sus scrofa, Gene Ontology annotations

Any process that stops, prevents or reduces the frequency or rate of heart contraction.

Identifier: GO:0010459
Parent terms: is a regulation of heart rate; is a negative regulation of heart contraction
Aspect: biological process
Evidence codes: IBA biological aspect of ancestor; IEA electronic annotation

Genes annotated directly (4):
- RNLS (renalase, FAD dependent amine oxidase): involved in, IEA
- SRI (sorcin): involved in, IEA
- FKBP1B (FKBP prolyl isomerase 1B): involved in, IEA
- PLN (phospholamban): involved in, IBA; IEA
